# Thymus-monocyte

Organism: Homo sapiens
Source: Enrichr library Tabula Sapiens
Set type: marker genes of a cell type
Resource: https://tabula-sapiens-portal.ds.czbiohub.org/

Genes (100):
AIF1 AREG ATP5F1E B2M CD163 COTL1 CST3 CTSS EEF1A1 EIF1 FAU FOS FTH1 FTL GAPDH H3-3A HLA-B LGALS1 LYZ MNDA MT-ATP6 MT-CO1 MT-CO2 MT-CO3 MT-CYB
MT-ND1 MT-ND2 MT-ND3 MT-ND4 NACA OAZ1 PABPC1 PTMA RPL11 RPL12 RPL13A RPL15 RPL18 RPL18A RPL19 RPL21 RPL26 RPL27 RPL27A RPL28 RPL29 RPL30 RPL32 RPL34 RPL35A
RPL36 RPL37 RPL37A RPL38 RPL39 RPL41 RPL6 RPL7A RPL8 RPL9 RPLP1 RPLP2 RPS11 RPS13 RPS14 RPS15 RPS15A RPS16 RPS18 RPS19 RPS2 RPS20 RPS23 RPS24 RPS27
RPS27A RPS28 RPS29 RPS3 RPS3A RPS4X RPS6 RPS7 RPS8 RPS9 S100A10 S100A11 S100A4 S100A6 S100A8 S100A9 SH3BGRL3 SRGN THBS1 TMSB10 TMSB4X TPT1 UBA52 VCAN VIM
